Gene set: pax7
Organism: Homo sapiens
Source: Harmonizome dataset GeneRIF Biological Term Annotations
Set type: biological term
Association: gene-biological term associations from literature-supported statements describing functions of genes
Measurement: association by literature curation
paired box 7. This gene is a member of the paired box (PAX) family of transcription factors. Members of this gene family typically contain a paired box domain, an octapeptide, and a paired-type homeodomain. These genes play critical roles during fetal development and cancer growth. The specific function of the paired box 7 gene is unknown but speculated to involve tumor suppression since fusion of this gene with a forkhead domain family member has been associated with alveolar rhabdomyosarcoma. Three transcript variants encoding different isoforms have been found for this gene. [provided by RefSeq, Sep 2008] (NCBI Entrez Gene Database, 5081)

Genes (15):
FILIP1L, PAX7, DCAF4L2, FOXE1, NTN1, GADD45G, RBFOX3, MYOD1, PAX3, THADA, FOXO1, AGER, COL8A1, VAX1, DUX4L1
